Phenotype: Lumbar kyphosis in infancy
Species: Homo sapiens
Database: Human Phenotype Ontology gene annotations
Identifier: HP:0008414
Synonyms: Hunched back in infancy; Round back in infancy
Parent terms: is a Lumbar kyphosis

Genes with this phenotype in their diseases (1):
- FGFR3 (fibroblast growth factor receptor 3): achondroplasia (OMIM:100800)
